Nyctimene aello: curated Gene Ontology annotations
Source: UniProt-GOA
Evidence codes: ISS sequence or structural similarity

mitochondrial inner membrane (cellular component, GO:0005743)
- MT-ND2 (NADH-ubiquinone oxidoreductase chain 2): located in, ISS

mitochondrial electron transport, NADH to ubiquinone (biological process, GO:0006120)
- MT-ND2: involved in, ISS

mitochondrial respiratory chain complex I assembly (biological process, GO:0032981)
- MT-ND2: involved in, ISS

NADH dehydrogenase (ubiquinone) activity (molecular function, GO:0008137)
- MT-ND2: enables, ISS
